Gene list: TG(18:3(6Z,9Z,12Z)/18:0/20:3n6)
Species: Homo sapiens
Database: Harmonizome dataset HMDB Metabolites of Enzymes
Link: http://www.hmdb.ca/metabolites/HMDB52889
Set type: metabolite
Association: protein-metabolite associations by manual literature curation
Measurement: association by literature curation

Genes (34):
PNLIPRP1, MGLL, SLC27A1, APOB, MTTP, PNPLA3, CPT1B, PNPLA4, LIPF, LIPE, APOA5, CD36, MOGAT2, LIPG, APOC3, PLB1, APOE, PNLIP, CPT1A, P4HB, APOA1, APOA4, CES1, LIPA, MOGAT1,
DGAT1, LIPC, DGAT2, CPT2, MOGAT3, PNLIPRP2, LPL, CETP, CEL
